# tRNA splicing, via endonucleolytic cleavage and ligation

Organism: Candidozyma auris
Source: Gene Ontology annotations
Aspect: biological process
Evidence codes: IEA electronic annotation

Splicing of tRNA substrates via recognition of the folded RNA structure that brings the 5' and 3' splice sites into proximity and cleavage of the RNA at both the 3' and 5' splice sites by an endonucleolytic mechanism, followed by ligation of the exons.

Genes annotated directly: acts upstream of or within, IEA (9):
- CJI97_001011
- CJI97_004585
- CJI97_004584
- CJI97_001853
- B9J08_000992
- CJI97_003030
- B9J08_002957
- B9J08_000708
- B9J08_004867

Identifier: GO:0006388
Parent terms: is a RNA splicing, via endonucleolytic cleavage and ligation; is a tRNA processing
